Organism: Homo sapiens
Source: DSigDB
Evidence: PubChem bioassay activity

Targets (5):
- ESR1 (estrogen receptor 1): Potency 10.5909 uM
- PLK1 (polo like kinase 1): Potency 21.1923 uM
- ABCB1 (ATP binding cassette subfamily B member 1)
- DNMT1 (DNA methyltransferase 1)
- CFTR (CF transmembrane conductance regulator)

Compound: erythromycin
